Disease: Cognitive Dysfunction
Species: Rattus norvegicus
Database: Rat Genome Database disease ontology annotations
Description: Diminished or impaired mental and/or intellectual function.
Identifier: DOID:9002775
Synonyms: Cognitive Decline; cognitive declines; Cognitive Dysfunctions; Cognitive Impairment; Cognitive Impairments; Mental Deterioration
Parent terms: is a cognitive disorder
Child terms with annotated genes: mild cognitive impairment (7); Chemotherapy-Related Cognitive Impairment (4); Progressive Psychomotor Deterioration (2)
Evidence codes: HEP high-throughput expression pattern; IDA direct assay; IEP expression pattern; IMP mutant phenotype; ISO sequence orthology

Genes annotated directly (410):
- Hecw2: ISO from ClinVar PMID:23545411
- Notch3: ISO from ClinVar PMID:10712431
- Ttc21b: ISO from ClinVar PMID:21258341
- Glb1: ISO from ClinVar PMID:15714521
- Nudt2: ISO from ClinVar PMID:25741868
- Grm5: ameliorates, IDA PMID:34217728
- Zbtb20: ISO from ClinVar PMID:25741868
- Alg2: ISO from ClinVar PMID:25741868
- Col2a1 (collagen type II alpha 1 chain): ISO from ClinVar PMID:17078022
- Hsp90aa1: ISO PMID:23948885
- Rfx7: ISO from ClinVar PMID:25741868
- Pfkm: ISO from ClinVar PMID:25741868
- Dync1h1: ISO from ClinVar PMID:10862709
- Gatad2b: ISO from ClinVar PMID:25741868
- Pak1: ISO from ClinVar PMID:25741868
- Kcnq1: ISO from ClinVar PMID:15466642
- Dgkz: ISO from ClinVar PMID:28492532
- Ighmbp2: ISO from ClinVar PMID:28492532
- Myt1l: ISO from ClinVar PMID:25741868
- Myo7a (myosin VIIA): ISO from ClinVar PMID:15121790
- Pnpo: ISO from ClinVar PMID:17216302
- Tubb5: ISO from ClinVar PMID:25741868
- Lama2: ISO from ClinVar PMID:25741868
- Arfgef2: ISO from ClinVar PMID:25741868
- Bace1: IEP PMID:28455102
- Syn1: ISO from ClinVar PMID:25741868
- Kcnj10: ISO from ClinVar PMID:19289823
- Kcnq3 (potassium voltage-gated channel subfamily Q member 3): ISO from ClinVar PMID:28492532
- Herc2: ISO from ClinVar PMID:25741868
- Nectin2: ISO from CTD PMID:30503753
- Alms1: ISO from ClinVar PMID:25741868
- Ryr3: ISO from ClinVar PMID:25741868
- Kynu: ISO from ClinVar PMID:25741868
- Kbtbd13: ISO from ClinVar PMID:28492532
- Col12a1: ISO from ClinVar PMID:28492532
- Gabrg2: ISO from ClinVar PMID:11326275
- Itpa (inosine triphosphatase): ISO from ClinVar PMID:26224535
- Chd7: ISO from ClinVar PMID:17684005
- Smpd1: ISO from ClinVar PMID:12369017
- Asxl3: ISO from ClinVar PMID:25741868
- Opa3: ISO from ClinVar PMID:25741868
- Ears2: ISO from ClinVar PMID:22492562
- Esr2: susceptibility, ISO PMID:17889406
- App: IEP PMID:28455102; IEP PMID:28836062; ISO from CTD PMID:25288670; 1 more
- Kcnj11 (potassium inwardly-rectifying channel, subfamily J, member 11): ISO from ClinVar PMID:25741868
- Pcnt: ISO from ClinVar PMID:28492532
- Gjb2 (gap junction protein, beta 2): ISO from ClinVar PMID:10204859
- Chit1: ISO from ClinVar PMID:25741868
- Cask: ISO from ClinVar PMID:25741868
- Nexmif: ISO from ClinVar PMID:28492532
- Naglu: ISO from ClinVar PMID:20040070
- Csgalnact1: ISO from ClinVar PMID:28492532
- Sgsh (N-sulfoglucosamine sulfohydrolase): ISO from ClinVar PMID:25741868
- Tnxb: ISO from ClinVar PMID:25741868
- Acp5: ISO from ClinVar PMID:28492532
- Kcnc1: ISO from ClinVar PMID:25401298
- Nf1: ISO from ClinVar PMID:10336779
- Picalm: ISO from CTD PMID:30503753
- Med13: ISO from ClinVar PMID:25741868
- Gfer: ISO from ClinVar PMID:25741868
- Pole: ISO from ClinVar PMID:28492532
- Aars1: ISO from ClinVar PMID:25741868
- Galns (galactosamine (N-acetyl)-6-sulfatase): ISO from ClinVar PMID:16287098
- Mtor: ISO from ClinVar PMID:23636326
- Ddx3x: ISO from ClinVar PMID:25741868
- Spop: ISO from ClinVar PMID:25741868
- Col6a2: ISO from ClinVar PMID:17886299
- Ank2: ISO from ClinVar PMID:25741868
- Dnmt3a: ISO from ClinVar PMID:25741868
- Trpa1: treatment, HEP PMID:33136229
- Rps6ka3: ISO from ClinVar PMID:25741868
- Coq8a: ISO from ClinVar PMID:22036850
- Dsp: ISO from ClinVar PMID:25741868
- Stub1: ISO from ClinVar PMID:10330192
- Dars2 (aspartyl-tRNA synthetase 2 (mitochondrial)): ISO from ClinVar PMID:17384640
- Pccb: ISO from ClinVar PMID:28492532
- Depdc5 (DEP domain containing 5, GATOR1 subcomplex subunit): ISO from ClinVar PMID:23542697
- Kmt5b: ISO from ClinVar PMID:25741868
- Bin1: ISO from CTD PMID:30503753
- Mycn: ISO from ClinVar PMID:25741868
- Chat: ISO from ClinVar PMID:28492532
- Polr3b: ISO from ClinVar PMID:22036172
- Bmpr2: ISO from ClinVar PMID:18321866
- Pik3cd: ISO from ClinVar PMID:28492532
- Rere: ISO from ClinVar PMID:25741868
- Pitrm1: ISO from ClinVar PMID:25741868
- Btd: ISO from ClinVar PMID:10206677
- Atp1a3: ISO from ClinVar PMID:14499619
- Scn11a: ISO from ClinVar PMID:28492532
- Tpp1: ISO from ClinVar PMID:11339651
- Wac: ISO from ClinVar PMID:25741868
- Abca4: ISO from ClinVar PMID:10413692
- Chrnb2: ISO from ClinVar PMID:26467025
- Macf1: ISO from ClinVar PMID:25741868
- Tpk1: ISO from ClinVar PMID:25741868
- Cntnap2: ISO from ClinVar PMID:28492532
- Eno3: ISO from ClinVar PMID:25741868
- Irf2bpl: ISO from ClinVar PMID:25741868
- Micu1: ISO from ClinVar PMID:25741868
- Hars1: ISO from ClinVar PMID:25741868
- Bmpr1b: ISO from ClinVar PMID:25741868
- Nmnat1: ISO from ClinVar PMID:24940029
- Phgdh: ISO from ClinVar PMID:14645240
- Grin1: ISO from ClinVar PMID:27164704
- Stk11: ISO from ClinVar PMID:25741868
- Acta2: ISO from ClinVar PMID:25741868
- Gamt: ISO from ClinVar PMID:15108290
- Shank3: ISO from ClinVar PMID:25188300
- Mars1: ISO from ClinVar PMID:24103465
- Arsl: ISO from ClinVar PMID:17576681
- Afg2a: ISO from ClinVar PMID:25741868
- Ccdc78: ISO from ClinVar PMID:28492532
- Kdm5b: ISO from ClinVar PMID:28492532
- Cenpf: ISO from ClinVar PMID:25741868
- Kcnt1: ISO from ClinVar PMID:25741868
- Tspear (thrombospondin-type laminin G domain and EAR repeats): ISO from ClinVar PMID:24033266
- Tmc1: ISO from ClinVar PMID:24033266
- Slc25a12: ISO from ClinVar PMID:28492532
- Atp7b: ISO from ClinVar PMID:10453196
- Cacna1c: ISO from CTD PMID:28696432
- Trappc9: ISO from ClinVar PMID:25741868
- Emc1: ISO from ClinVar PMID:25741868
- Mecr: ISO from ClinVar PMID:17576681
- mt-Atp6: ISO from ClinVar PMID:25741868
- Kras (KRAS proto-oncogene, GTPase): ISO from ClinVar PMID:25741868
- Satb2: ISO from ClinVar PMID:25356970
- Ppp1r3f: ISO from ClinVar PMID:25741868
- Gphn: ISO from ClinVar PMID:28492532
- Nectin4 (nectin cell adhesion molecule 4): ISO from ClinVar PMID:28492532
- Arid1a: ISO from ClinVar PMID:25741868
- Lrsam1: ISO from ClinVar PMID:25741868
- Tafa2: ISO from CTD PMID:29339520
- Eya1: ISO from ClinVar PMID:17576681
- Rusc2: ISO from ClinVar PMID:25741868
- Slc2a1: ISO from ClinVar PMID:25741868
- Gnao1: ISO from ClinVar PMID:17576681
- Arhgef15: ISO from ClinVar PMID:28492532
- Kdm3b: ISO from ClinVar PMID:25741868
- Clcn4: ISO from ClinVar PMID:25741868
- Scn9a: ISO from ClinVar PMID:16199547
- Acadm: ISO from ClinVar PMID:11346377
- Iars2: ISO from ClinVar PMID:25741868
- Lmbrd1: ISO from ClinVar PMID:25047945
- Il1b: IDA PMID:23251531; ISO PMID:23251531
- Kif5a: ISO from ClinVar PMID:15452312
- Dhtkd1: ISO from ClinVar PMID:25741868
- Ep300: ISO from ClinVar PMID:25741868
- Tcf4: ISO from ClinVar PMID:25741868
- Mylk: ISO from ClinVar PMID:25741868
- Polg: ISO from ClinVar PMID:11431686
- Apoe: susceptibility, ISO PMID:12231459
- Adam10: IEP PMID:28455102
- Col6a1 (collagen type VI alpha 1 chain): ISO from ClinVar PMID:20302629
- Rock1: ISO from ClinVar PMID:25741868
- Hexb: ISO from ClinVar PMID:28492532
- Stxbp1: ISO from ClinVar PMID:18414213
- Slc19a2: ISO from ClinVar PMID:25741868
- Ryr1 (ryanodine receptor 1): ISO from ClinVar PMID:22473935
- Ppp2r1a: ISO from ClinVar PMID:28492532
- Pnkp: ISO from ClinVar PMID:25741868
- Duox2: ISO from ClinVar PMID:25741868
- Hgsnat: ISO from ClinVar PMID:25741868
- Brip1: ISO from ClinVar PMID:28492532
- Trio: ISO from ClinVar PMID:25741868
- Tbx1: ISO from ClinVar PMID:28492532
- Nrxn3 (neurexin 3): ISO from ClinVar PMID:25741868
- Ext1 (exostosin glycosyltransferase 1): ISO from ClinVar PMID:10679937
- Arsa: ISO from ClinVar PMID:15026521
- Hsd17b10: ISO from ClinVar PMID:28492532
- Ash1l: ISO from ClinVar PMID:25741868
- Mrpl3: ISO from ClinVar PMID:28492532
- Ankzf1 (ankyrin repeat and zinc finger peptidyl tRNA hydrolase 1): ISO from ClinVar PMID:28492532
- Cpt2: ISO from ClinVar PMID:10090476
- Msl3: ISO from ClinVar PMID:25741868
- Hnrnpc: ISO from ClinVar PMID:25741868
- C1h19orf12: ISO from ClinVar PMID:21981780
- Nadk2: ISO from ClinVar PMID:28492532
- St3gal5: ISO from ClinVar PMID:28492532
- Kat6b: ISO from ClinVar PMID:25741868
- Usp9x: ISO from ClinVar PMID:28492532
- Dmap1: ISO from ClinVar PMID:25741868
- Eif2ak2: ISO from ClinVar PMID:25741868
- Dlat (dihydrolipoamide S-acetyltransferase): ISO from ClinVar PMID:25741868
- Dock8: ISO from ClinVar PMID:28492532
- Ggcx: ISO from ClinVar PMID:18800149
- Sorl1 (sortilin related receptor 1): ISO from CTD PMID:30503753
- Grin2a: ISO from ClinVar PMID:26467025
- Arhgef9: ISO from ClinVar PMID:28492532
- Slc18a2: ISO from ClinVar PMID:25741868
- Acads: ISO from ClinVar PMID:19800078
- Tnfrsf13b: ISO from ClinVar PMID:17697196
- Hnrnpu: ISO from ClinVar PMID:25741868
- Adipoq: ISO PMID:20727007
- Nrxn1: ISO from ClinVar PMID:25741868
- Yars2: ISO from ClinVar PMID:25741868
- Sbds: ISO from ClinVar PMID:12496757
- Smad3: ISO from ClinVar PMID:25741868
- Tert: ISO from ClinVar PMID:17460043
- Dnajc21: ISO from ClinVar PMID:25741868
- Orc1: ISO from ClinVar PMID:25741868
- Hsd17b4: ISO from ClinVar PMID:24033266
- Cdk5rap2: ISO from ClinVar PMID:27391121
- Mthfr: ISO from ClinVar PMID:25741868
- Pik3r2: ISO from ClinVar PMID:28492532
- Col11a2: ISO from ClinVar PMID:15372529
- Ift74: ISO from ClinVar PMID:25741868
- Dmd (dystrophin): ISO from ClinVar PMID:25741868
- Drp2: ISO from ClinVar PMID:25741868
- Scn8a: ISO from ClinVar PMID:25741868
- Clpp: ISO from ClinVar PMID:25741868
- Stra6: ISO from ClinVar PMID:19839040
- Ercc4 (ERCC excision repair 4, endonuclease catalytic subunit): ISO from ClinVar PMID:17183314
- Fkrp: ISO from ClinVar PMID:25741868
- Wwox: ISO from ClinVar PMID:28492532
- Ido1: ISO PMID:24844751
- Map2k2: ISO from ClinVar PMID:16439621
- Polr3a: ISO from ClinVar PMID:25741868
- Adgrg1: ISO from ClinVar PMID:25741868
- Arx: ISO from ClinVar PMID:28492532
- Stk4: ISO from ClinVar PMID:22174160
- Gria1: ISO from ClinVar PMID:23033978
- Kcna2: ISO from ClinVar PMID:28492532
- Scn4a: ISO from ClinVar PMID:1310898
- Cradd: ISO from ClinVar PMID:25741868
- Fbn2: ISO from ClinVar PMID:24033266
- Apc: ISO from ClinVar PMID:25741868
- Snap25: ISO from ClinVar PMID:25741868
- Nus1: ISO from ClinVar PMID:25741868
- Kiaa0586: ISO from ClinVar PMID:25741868
- Scaf4: ISO from ClinVar PMID:25741868
- Pigo: ISO from ClinVar PMID:28492532
- Ankrd11: ISO from ClinVar PMID:25741868
- Spg11: ISO from ClinVar PMID:19105190
- Cic: ISO from ClinVar PMID:25741868
- Phactr1: ISO from ClinVar PMID:25741868
- mt-Co1: ISO from ClinVar PMID:15647368
- Rlbp1: ISO from ClinVar PMID:11453974
- Dnmt1: ISO from ClinVar PMID:28492532
- Cnksr2: ISO from ClinVar PMID:25741868
- Ndufaf7 (NADH:ubiquinone oxidoreductase complex assembly factor 7): ISO from ClinVar PMID:25741868
- Il1rapl1: ISO from ClinVar PMID:25741868
- Trpm3: ISO from ClinVar PMID:25741868
- Atp8a2: ISO from ClinVar PMID:25741868
- Atrx: ISO from ClinVar PMID:25741868
- Zmynd11: ISO from ClinVar PMID:25217958
- Cars2: ISO from ClinVar PMID:28492532
- Mpo: ISO from ClinVar PMID:15108282
- Slc6a1: ISO from ClinVar PMID:22495306
- Nalcn: ISO from ClinVar PMID:25741868
- Npc1: ISO from ClinVar PMID:10521290
- Scnn1b: ISO from ClinVar PMID:25741868
- Braf: ISO from ClinVar PMID:16439621
- Cacna1h: ISO from ClinVar PMID:15048902
- Coasy: ISO from ClinVar PMID:25741868
- Eln (elastin): ISO from ClinVar PMID:10942104
- Cep152: ISO from ClinVar PMID:18414213
- Kif1a: ISO from ClinVar PMID:25265257
- Psen1: ISO from ClinVar PMID:10441572
- Gtpbp3: ISO from ClinVar PMID:28492532
- Pkhd1: ISO from ClinVar PMID:25741868
- Snx14: ISO from ClinVar PMID:25439728
- Sos1: ISO from ClinVar PMID:25741868
- Setx: ISO from ClinVar PMID:28492532
- Eftud2: ISO from ClinVar PMID:24470203
- Htra1: ISO from ClinVar PMID:19387015
- Ppfibp1: ISO from ClinVar PMID:25741868
- Ush2a: ISO from ClinVar PMID:10729113
- Ppp1r9b: IEP PMID:24069387
- Coro1a: ISO from ClinVar PMID:28492532
- Col1a1: ISO from ClinVar PMID:16786509
- Tars2 (threonyl-tRNA synthetase 2, mitochondrial): ISO from ClinVar PMID:25741868
- Smc1a: ISO from ClinVar PMID:17273969
- Ghrh: treatment, ISO PMID:23689947
- Acadvl: ISO from ClinVar PMID:14517516
- Msto1: ISO from ClinVar PMID:25741868
- Prmt7: ISO from ClinVar PMID:25741868
- Brat1: ISO from ClinVar PMID:22279524
- Chd2: ISO from ClinVar PMID:23708187
- Notch1: ISO from ClinVar PMID:25741868
- Ube2a: ISO from ClinVar PMID:25741868
- Vps13a: ISO from ClinVar PMID:25741868
- Scn2a: ISO from ClinVar PMID:18414213
- H1f4 (H1.4 linker histone, cluster member): ISO from ClinVar PMID:23945933
- Mrtfb: ISO from ClinVar PMID:25741868
- Aldh18a1: ISO from ClinVar PMID:28492532
- Col1a2: ISO from ClinVar PMID:16786509
- Hdac8: ISO from ClinVar PMID:25741868
- Gba1: ISO from ClinVar PMID:10079102
- Traf3 (Tnf receptor-associated factor 3): ISO from ClinVar PMID:28492532
- Med12: ISO from ClinVar PMID:25741868
- Prkar1a: ISO from ClinVar PMID:21651393
- Asah1: ISO from ClinVar PMID:25741868
- Lrrc56: ISO from ClinVar PMID:28492532
- Dhcr7: ISO from ClinVar PMID:12949967
- Scn5a: ISO from ClinVar PMID:12106943
- Tmem126b: ISO from ClinVar PMID:25741868
- Bub1b: ISO from ClinVar PMID:25741868
- Eef2: ISO from ClinVar PMID:28492532
- Cdkl5: ISO from ClinVar PMID:34837432
- Kmt2a: ISO from ClinVar PMID:25741868
- Col4a1: ISO from ClinVar PMID:17078022
- Tardbp: ISO PMID:21865887
- Gnb1: ISO from ClinVar PMID:25741868
- Kcnq2 (potassium voltage-gated channel subfamily Q member 2): ISO from ClinVar PMID:25741868
- Rsph4a: ISO from ClinVar PMID:16199547
- Gfm2: ISO from ClinVar PMID:28492532
- Rbbp5: ISO from ClinVar PMID:25741868
- Synj1: ISO from ClinVar PMID:28492532
- Csf1r: ISO from ClinVar PMID:22197934
- Jmjd1c: ISO from ClinVar PMID:28492532
- Mboat7 (membrane bound acylglycerophosphatidylinositol O-acyltransferase MBOAT7): ISO from ClinVar PMID:25741868
- Mcph1: ISO from ClinVar PMID:28492532
- Cyp17a1: ISO from ClinVar PMID:10720067
- Vrk1: ISO from ClinVar PMID:19646678
- mt-Nd1: ISO from ClinVar PMID:25741868
- Lias: ISO from ClinVar PMID:25741868
- Dpyd: ISO from ClinVar PMID:10071185
- Dnah11: ISO from ClinVar PMID:24033266
- Brca2: ISO from ClinVar PMID:12655567
- Pyroxd1: ISO from ClinVar PMID:28492532
- Flna: ISO from ClinVar PMID:25741868
- Tsc2: ISO from ClinVar PMID:25741868
- Sacs: ISO from ClinVar PMID:19779133
- Itpr1: ISO from ClinVar PMID:12824425
- Pnpt1: ISO from ClinVar PMID:24088041
- Vps33b: ISO from ClinVar PMID:15052268
- Ercc2: ISO from ClinVar PMID:11335038
- Cacna1a: ISO from ClinVar PMID:16325861
- Thap1: ISO from ClinVar PMID:25741868
- Nras: ISO from ClinVar PMID:25741868
- Plec: ISO from ClinVar PMID:25741868
- Tafazzin: ISO from ClinVar PMID:25741868
- Slc39a13: ISO from ClinVar PMID:28492532
- Actr3: IEP PMID:24069387
- Trnt1: ISO from ClinVar PMID:28492532
- Rpgrip1l: ISO from ClinVar PMID:28492532
- Dguok: ISO from ClinVar PMID:25741868
- Crat (carnitine O-acetyltransferase): ISO from ClinVar PMID:28492532
- Tlk2: ISO from ClinVar PMID:25741868
- Chd5: ISO from ClinVar PMID:25741868
- Kat6a: ISO from ClinVar PMID:17374998
- Kdm6a: ISO from ClinVar PMID:23076834
- Pacs1: ISO from ClinVar PMID:28492532
- Ptger2: treatment, IMP PMID:27477533
- Tanc2: ISO from ClinVar PMID:25741868
- Cp: ISO from ClinVar PMID:16629161
- Ywhae: ISO from ClinVar PMID:25741868
- Slc6a8: ISO from ClinVar PMID:25741868
- Iqsec2: ISO from ClinVar PMID:25741868
- Dlg3 (discs large MAGUK scaffold protein 3): ISO from ClinVar PMID:25741868
- Mapt: ISO from ClinVar PMID:10202939
- Plekhg5: ISO from ClinVar PMID:28492532
- Hgd: ISO from ClinVar PMID:10594001
- Phip: ISO from ClinVar PMID:16199547
- Clu: ISO from CTD PMID:30503753
- Ptch1: ISO from ClinVar PMID:25637381
- B4galt7: ISO from ClinVar PMID:28492532
- Ago2: ISO from ClinVar PMID:25741868
- Ide (insulin degrading enzyme): treatment, ISO PMID:27102787
- Kcnv2: ISO from ClinVar PMID:28492532
- Npr2: ISO from ClinVar PMID:28492532
- Gnas: ISO from ClinVar PMID:11784876
- Mefv: ISO from ClinVar PMID:10090880
- Triobp: ISO from ClinVar PMID:24033266
- Pex6: ISO from ClinVar PMID:19877282
- Arid1b: ISO from ClinVar PMID:25741868
- Mpi: ISO from ClinVar PMID:28492532
- Kif11: ISO from ClinVar PMID:22284827
- Kdm5c: ISO from ClinVar PMID:25741868
- Arid2: ISO from ClinVar PMID:25741868
- Tcf20: ISO from ClinVar PMID:25741868
- Map2k1 (mitogen activated protein kinase kinase 1): ISO from ClinVar PMID:25741868
- Ppa2: ISO from ClinVar PMID:25741868
- Bap1: ISO from ClinVar PMID:25741868
- Szt2 (SZT2 subunit of KICSTOR complex): ISO from ClinVar PMID:28492532
- Myo18b: ISO from ClinVar PMID:28492532
- Mecp2: ISO from ClinVar PMID:11055898
- Atp1a2: ISO from ClinVar PMID:28492532
- Gbe1: ISO from ClinVar PMID:25741868
- Cog8: ISO from ClinVar PMID:25741868
- mt-Nd6: ISO from ClinVar PMID:25741868
- Aldh5a1: ISO from ClinVar PMID:25741868
- Lzts1: ISO from ClinVar PMID:28492532
- Camsap1: ISO from ClinVar PMID:25741868
- Gsr: ISO PMID:18320305
- Ntrk1: ISO from ClinVar PMID:25741868
- Naa15: ISO from ClinVar PMID:25741868
- Kmt2d (lysine methyltransferase 2D): ISO from ClinVar PMID:25741868
- Pla2g6: ISO from ClinVar PMID:16783378
- Mir140: ISO from CTD PMID:32062618; ISO PMID:35248684
- Fat1: ISO from ClinVar PMID:28492532
- Tbr1: ISO from ClinVar PMID:25741868
- Erbin: ISO from ClinVar PMID:28492532
- Tubb4a: ISO from ClinVar PMID:22791712
- Mlycd: ISO from ClinVar PMID:28492532
- Abcc6: ISO from ClinVar PMID:10811882
- Puf60: ISO from ClinVar PMID:25741868
- Kansl1: ISO from ClinVar PMID:25741868
- Spart: ISO from ClinVar PMID:18413476
- Suclg2 (succinate-CoA ligase GDP-forming subunit beta): ISO from ClinVar PMID:28492532
- Zswim6: ISO from ClinVar PMID:28492532
- Sdha: ISO from ClinVar PMID:28492532
- L1cam: ISO from ClinVar PMID:10797421
- Dock6: ISO from ClinVar PMID:28492532
- Ube3a: ISO from ClinVar PMID:11748306
- Tcap: ISO from ClinVar PMID:23861362
- Hexa: ISO from ClinVar PMID:10083731
- Ambn: ISO from ClinVar PMID:25741868
- Pafah1b1 (platelet-activating factor acetylhydrolase 1b, regulatory subunit 1): ISO from ClinVar PMID:11115846
- Nlrp3 (NLR family, pyrin domain containing 3): ISO from ClinVar PMID:11687797

Genes annotated directly: ISO from ClinVar (79):
- Abcd1 (ATP binding cassette subfamily D member 1)
- Actb (actin, beta)
- Adra2b (adrenoceptor alpha 2B)
- Afg3l2 (AFG3 like matrix AAA peptidase subunit 2)
- Ank3 (ankyrin 3)
- Atp2b1 (ATPase plasma membrane Ca2+ transporting 1)
- Brpf1 (bromodomain and PHD finger containing, 1)
- Brwd3 (bromodomain and WD repeat domain containing 3)
- Chd3 (chromodomain helicase DNA binding protein 3)
- Chd8 (chromodomain helicase DNA binding protein 8)
- Cog4 (component of oligomeric golgi complex 4)
- Crebbp (CREB binding lysine acetyltransferase)
- Csnk2b (casein kinase 2 beta)
- Ctsf (cathepsin F)
- Cul4b (cullin 4B)
- Ddx11 (DEAD/H-box helicase 11)
- Deaf1 (DEAF1 transcription factor)
- Dhx29 (DExH-box helicase 29)
- Dyrk1a (dual specificity tyrosine phosphorylation regulated kinase 1A)
- Eef1a2 (eukaryotic translation elongation factor 1 alpha 2)
- Elp2 (elongator acetyltransferase complex subunit 2)
- Elp4 (elongator acetyltransferase complex subunit 4)
- Gfap (glial fibrillary acidic protein)
- Gpr85 (G protein-coupled receptor 85)
- Grin2d (glutamate ionotropic receptor NMDA type subunit 2D)
- Hivep2 (HIVEP zinc finger 2)
- Hspb1 (heat shock protein family B (small) member 1)
- Ifih1 (interferon induced with helicase C domain 1)
- Kmt2b (lysine methyltransferase 2B)
- Lama1 (laminin subunit alpha 1)
- Lrp5 (LDL receptor related protein 5)
- Lrpprc (leucine-rich pentatricopeptide repeat containing)
- Ltbp4 (latent transforming growth factor beta binding protein 4)
- Manba (mannosidase beta)
- Mfn1 (mitofusin 1)
- mt-Co2 (cytochrome c oxidase II, mitochondrial)
- mt-Cytb (cytochrome b, mitochondrial)
- Myh9 (myosin, heavy chain 9)
- Myo9a (myosin IXA)
- Mypn (myopalladin)
- Ndufa12 (NADH:ubiquinone oxidoreductase subunit A12)
- Nfib (nuclear factor I/B)
- Nono (non-POU domain containing, octamer-binding)
- Nprl3 (NPR3-like, GATOR1 complex subunit)
- Nsd1 (nuclear receptor binding SET domain protein 1)
- Ophn1 (oligophrenin 1)
- Oxa1l (OXA1L mitochondrial inner membrane insertase)
- Pc (pyruvate carboxylase)
- Phf8 (PHD finger protein 8)
- Pigl (phosphatidylinositol glycan anchor biosynthesis, class L)
- Plxna3 (plexin A3)
- Pnpla3 (patatin like domain 3, 1-acylglycerol-3-phosphate O-acyltransferase)
- Pomt2 (protein-O-mannosyltransferase 2)
- Prkce (protein kinase C, epsilon)
- Psen2 (presenilin 2)
- Qrich1 (glutamine-rich 1)
- Rad54l2 (RAD54 like 2)
- Rps23 (ribosomal protein S23)
- Scaper (S-phase cyclin A-associated protein in the ER)
- Scn1a (sodium voltage-gated channel alpha subunit 1)
- Setd1b (SET domain containing 1B, histone lysine methyltransferase)
- Sirt5 (sirtuin 5)
- Slc6a2 (solute carrier family 6 member 2)
- Sms (spermine synthase)
- Snca (synuclein alpha)
- Son (SON DNA and RNA binding protein)
- Sptan1 (spectrin, alpha, non-erythrocytic 1)
- Syne4 (spectrin repeat containing nuclear envelope family member 4)
- Syt12 (synaptotagmin 12)
- Tcof1 (treacle ribosome biogenesis factor 1)
- Tpm2 (tropomyosin 2)
- Tubb2a (tubulin, beta 2A class IIa)
- Usp7 (ubiquitin specific peptidase 7)
- Vps13b (vacuolar protein sorting 13 homolog B)
- Wasf1 (WASP family member 1)
- Wdr81 (WD repeat domain 81)
- Zfp292 (zinc finger protein 292)
- Zfp469 (zinc finger protein 469)
- Zfp711 (zinc finger protein 711)

Further genes annotated to more specific terms (9):
Ager, Agxt2, Ankk1, Gjc2, Hmgb1, Nefl, Rbck1, Rela, Slc6a3
